Disease: Parkinson's Disease 11
Species: Homo sapiens
Database: Rat Genome Database disease ontology annotations
Identifier: DOID:9007737
Synonyms: GIGYF2-RELATED CONDITION; PARK11; Parkinson Disease 11
Parent terms: is a Parkinson's disease
Evidence codes: EXP inferred from experiment; IAGP association of genotype and phenotype

Genes annotated directly (1):
- GIGYF2 (GRB10 interacting GYF protein 2): EXP from CTD; IAGP from ClinVar; IAGP from OMIM; 4 more
